Transcription factor: SMARCC1 (SWI/SNF related BAF chromatin remodeling complex subunit C1) (part 4 of 5)
Species: Homo sapiens
Database: TFLink, small- and large-scale evidence

Targets, continued:
PHF7, PHF8, PHGDH, PHGR1, PHIP, PHKA1, PHKA2, PHKB, PHKG1, PHKG2, PHLDA1, PHLDA2, PHLDA3, PHLDB1, PHLDB2, PHLDB3, PHLPP1, PHLPP2, PHOSPHO1, PHOSPHO2, PHOX2B, PHPT1, PHRF1, PHTF1, PHTF2,
PHYH, PHYHD1, PHYHIP, PHYHIPL, PHYKPL, PI15, PI16, PI3, PI4K2A, PI4K2B, PI4KA, PI4KB, PIANP, PIAS1, PIAS2, PIAS3, PIAS4, PIBF1, PICALM, PICK1, PIDD1, PIERCE1, PIERCE2, PIEZO1, PIEZO2,
PIF1, PIGA, PIGB, PIGBOS1, PIGC, PIGF, PIGG, PIGH, PIGK, PIGL, PIGM, PIGN, PIGO, PIGP, PIGQ, PIGS, PIGT, PIGU, PIGV, PIGW, PIGX, PIGZ, PIH1D1, PIH1D2, PIK3AP1,
PIK3C2A, PIK3C2B, PIK3C3, PIK3CA, PIK3CB, PIK3CD, PIK3CG, PIK3IP1, PIK3R1, PIK3R2, PIK3R3, PIK3R4, PIK3R5, PIKFYVE, PILRA, PIM1, PIM2, PIM3, PIMREG, PIN1, PIN4, PINK1, PINLYP, PINX1, PIP4K2A,
PIP4K2B, PIP4K2C, PIP4P1, PIP4P2, PIP5K1A, PIP5K1B, PIP5K1C, PIP5KL1, PIPOX, PIR, PISD, PITHD1, PITPNA, PITPNB, PITPNC1, PITPNM1, PITPNM2, PITPNM3, PITRM1, PITX1, PITX2, PITX3, PIWIL1, PIWIL2, PIWIL4,
PJA1, PJA2, PJVK, PKD1, PKD1L1, PKD1L2, PKD1L3, PKD2, PKD2L2, PKDCC, PKIA, PKIB, PKIG, PKM, PKMYT1, PKN1, PKN2, PKN3, PKNOX1, PKNOX2, PKP2, PKP3, PKP4, PLA2G12A, PLA2G12B,
PLA2G15, PLA2G1B, PLA2G2D, PLA2G3, PLA2G4A, PLA2G4B, PLA2G4C, PLA2G4D, PLA2G6, PLA2R1, PLAA, PLAAT1, PLAAT2, PLAAT3, PLAAT4, PLAC1, PLAC8, PLAC9, PLAG1, PLAGL1, PLAGL2, PLAT, PLAU, PLAUR, PLB1,
PLBD1, PLBD2, PLCB1, PLCB2, PLCB3, PLCB4, PLCD1, PLCD3, PLCD4, PLCE1, PLCG1, PLCG2, PLCH1, PLCH2, PLCL1, PLCL2, PLCXD1, PLCXD2, PLCXD3, PLD1, PLD2, PLD3, PLD4, PLD5, PLD6,
PLEC, PLEK, PLEK2, PLEKHA1, PLEKHA2, PLEKHA3, PLEKHA4, PLEKHA5, PLEKHA6, PLEKHA7, PLEKHA8, PLEKHB1, PLEKHB2, PLEKHD1, PLEKHF1, PLEKHF2, PLEKHG1, PLEKHG2, PLEKHG3, PLEKHG4, PLEKHG4B, PLEKHG5, PLEKHG6, PLEKHG7, PLEKHH1,
PLEKHH2, PLEKHH3, PLEKHJ1, PLEKHM1, PLEKHM2, PLEKHM3, PLEKHN1, PLEKHO1, PLEKHO2, PLEKHS1, PLG, PLGRKT, PLIN2, PLIN3, PLIN5, PLK1, PLK2, PLK3, PLK4, PLK5, PLLP, PLOD1, PLOD2, PLOD3, PLP1,
PLP2, PLPBP, PLPP1, PLPP2, PLPP3, PLPP4, PLPP5, PLPP6, PLPP7, PLPPR1, PLPPR2, PLPPR3, PLPPR5, PLRG1, PLS1, PLS3, PLSCR1, PLSCR2, PLSCR3, PLSCR4, PLSCR5, PLTP, PLVAP, PLXDC1, PLXDC2,
PLXNA2, PLXNA3, PLXNA4, PLXNB1, PLXNB2, PLXNB3, PLXNC1, PLXND1, PM20D2, PMAIP1, PMCH, PMEL, PMEPA1, PMF1, PMFBP1, PML, PMM1, PMM2, PMP22, PMPCA, PMPCB, PMS1, PMS2, PMVK, PNCK,
PNISR, PNKD, PNKP, PNMA1, PNMA2, PNMA3, PNMA8A, PNMA8C, PNMT, PNN, PNO1, PNOC, PNP, PNPLA1, PNPLA2, PNPLA3, PNPLA4, PNPLA6, PNPLA7, PNPLA8, PNPO, PNPT1, PNRC1, PNRC2, POC1A,
POC1B, POC1B-GALNT4, POC5, PODNL1, PODXL, POFUT1, POFUT2, POFUT3, POFUT4, POGK, POGLUT1, POGLUT2, POGLUT3, POGZ, POLA1, POLA2, POLB, POLD1, POLD2, POLD3, POLD4, POLDIP2, POLDIP3, POLE, POLE2,
POLE3, POLE4, POLG, POLG2, POLH, POLI, POLK, POLL, POLM, POLN, POLQ, POLR1A, POLR1B, POLR1C, POLR1D, POLR1E, POLR1F, POLR1G, POLR1H, POLR2A, POLR2B, POLR2C, POLR2D, POLR2E, POLR2F,
POLR2G, POLR2H, POLR2I, POLR2J, POLR2J2, POLR2J3, POLR2K, POLR2L, POLR2M, POLR3A, POLR3B, POLR3C, POLR3D, POLR3E, POLR3F, POLR3G, POLR3GL, POLR3H, POLR3K, POLRMT, POM121, POM121C, POM121L2, POMGNT1, POMGNT2,
POMK, POMP, POMT1, POMT2, POMZP3, PON1, PON2, POP1, POP4, POP5, POP7, POPDC1, POPDC2, POPDC3, POR, PORCN, POT1, POTEF, POU2AF1, POU2AF2, POU2AF3, POU2F1, POU2F2, POU2F3, POU3F1,
POU3F3, POU4F1, POU4F2, POU5F1B, POU6F1, POU6F2, PPA1, PPA2, PPAN, PPARA, PPARD, PPARG, PPARGC1A, PPARGC1B, PPAT, PPCDC, PPCS, PPDPF, PPEF1, PPFIA1, PPFIA2, PPFIA3, PPFIA4, PPFIBP1, PPFIBP2,
PPHLN1, PPIA, PPIB, PPIC, PPID, PPIE, PPIF, PPIG, PPIH, PPIL1, PPIL2, PPIL3, PPIL4, PPIL6, PPIP5K2, PPL, PPM1A, PPM1B, PPM1D, PPM1E, PPM1F, PPM1G, PPM1H, PPM1J, PPM1K,
PPM1L, PPM1M, PPM1N, PPME1, PPOX, PPP1CA, PPP1CB, PPP1CC, PPP1R10, PPP1R11, PPP1R12A, PPP1R12B, PPP1R12C, PPP1R13B, PPP1R13L, PPP1R14A, PPP1R14B, PPP1R14C, PPP1R15A, PPP1R15B, PPP1R16A, PPP1R16B, PPP1R18, PPP1R1A, PPP1R1B,
PPP1R1C, PPP1R2, PPP1R21, PPP1R26, PPP1R27, PPP1R35, PPP1R36, PPP1R37, PPP1R3B, PPP1R3C, PPP1R3D, PPP1R3E, PPP1R3F, PPP1R3G, PPP1R42, PPP1R7, PPP1R8, PPP1R9A, PPP1R9B, PPP2CA, PPP2CB, PPP2R1A, PPP2R1B, PPP2R2A, PPP2R2B,
PPP2R2C, PPP2R2D, PPP2R3A, PPP2R3B, PPP2R3C, PPP2R5A, PPP2R5B, PPP2R5C, PPP2R5D, PPP2R5E, PPP3CA, PPP3CB, PPP3CC, PPP3R1, PPP4C, PPP4R1, PPP4R2, PPP4R3A, PPP4R3B, PPP4R4, PPP5C, PPP5D1P, PPP6C, PPP6R1, PPP6R2,
PPP6R3, PPRC1, PPT1, PPT2, PPTC7, PPWD1, PQBP1, PRAC1, PRAC2, PRADC1, PRAF2, PRAG1, PRAME, PRC1, PRCC, PRCD, PRCP, PRDM1, PRDM10, PRDM11, PRDM12, PRDM15, PRDM16, PRDM2, PRDM4,
PRDM5, PRDM6, PRDM7, PRDM8, PRDX1, PRDX2, PRDX3, PRDX4, PRDX5, PRDX6, PREB, PRELID1, PRELID2, PRELID3A, PRELID3B, PREP, PREPL, PREX1, PREX2, PRG4, PRH1, PRICKLE1, PRICKLE2, PRICKLE3, PRICKLE4,
PRIM1, PRIM2, PRIMA1, PRIMPOL, PRKAA1, PRKAA2, PRKAB1, PRKAB2, PRKACA, PRKACB, PRKAG1, PRKAG2, PRKAG3, PRKAR1A, PRKAR1B, PRKAR2A, PRKAR2B, PRKCA, PRKCB, PRKCD, PRKCE, PRKCG, PRKCH, PRKCI, PRKCQ,
PRKCSH, PRKCZ, PRKD1, PRKD2, PRKD3, PRKDC, PRKG1, PRKN, PRKRA, PRKRIP1, PRKX, PRL, PRLHR, PRLR, PRM3, PRMT1, PRMT2, PRMT2IP, PRMT3, PRMT5, PRMT6, PRMT7, PRMT8, PRMT9, PRND,
PRNP, PRNT, PROB1, PROC, PROCA1, PROCR, PROK2, PROKR1, PROKR2, PROM1, PRORP, PROS1, PROSER1, PROSER2, PROSER3, PROX1, PROZ, PRP4K, PRPF18, PRPF19, PRPF3, PRPF31, PRPF38A, PRPF38B, PRPF39,
PRPF4, PRPF40A, PRPF40B, PRPF6, PRPF8, PRPH, PRPS1, PRPS1L1, PRPS2, PRPSAP1, PRPSAP2, PRR11, PRR12, PRR13, PRR14, PRR14L, PRR15, PRR16, PRR19, PRR29, PRR3, PRR34, PRR35, PRR36, PRR4,
PRR5, PRR5-ARHGAP8, PRR5L, PRR7, PRRC1, PRRC2A, PRRC2B, PRRC2C, PRRG1, PRRG2, PRRG3, PRRG4, PRRT1, PRRT2, PRRT3, PRRT4, PRRX1, PRRX2, PRSS12, PRSS16, PRSS21, PRSS22, PRSS23, PRSS27, PRSS35,
PRSS36, PRSS45P, PRSS48, PRSS50, PRSS51, PRSS56, PRTFDC1, PRTG, PRTN3, PRUNE1, PRUNE2, PRX, PRXL2A, PRXL2B, PRXL2C, PSAP, PSAT1, PSCA, PSD, PSD2, PSD3, PSEN1, PSEN2, PSENEN, PSG11,
PSG4, PSG6, PSG8, PSIP1, PSKH1, PSKH2, PSMA1, PSMA2, PSMA3, PSMA4, PSMA5, PSMA6, PSMA7, PSMB1, PSMB10, PSMB2, PSMB3, PSMB4, PSMB5, PSMB6, PSMB7, PSMB8, PSMB9, PSMC1, PSMC2,
PSMC3, PSMC3IP, PSMC4, PSMC5, PSMC6, PSMD1, PSMD10, PSMD11, PSMD12, PSMD13, PSMD14, PSMD2, PSMD3, PSMD4, PSMD5, PSMD6, PSMD7, PSMD8, PSMD9, PSME1, PSME2, PSME3, PSME3IP1, PSME4, PSMF1,
PSMG1, PSMG2, PSMG3, PSMG4, PSORS1C1, PSORS1C2, PSPC1, PSPH, PSRC1, PSTK, PSTPIP1, PSTPIP2, PTAFR, PTAR1, PTBP1, PTBP2, PTBP3, PTCD1, PTCD2, PTCD3, PTCH1, PTCH2, PTDSS1, PTDSS2, PTEN,
PTER, PTF1A, PTGDR2, PTGDS, PTGER1, PTGER2, PTGER3, PTGER4, PTGES, PTGES2, PTGES3, PTGES3L, PTGFR, PTGFRN, PTGIR, PTGIS, PTGR1, PTGR2, PTGR3, PTGS1, PTGS2, PTH1R, PTH2, PTH2R, PTHLH,
PTK2, PTK2B, PTK6, PTK7, PTMA, PTMS, PTOV1, PTP4A1, PTP4A2, PTP4A3, PTPA, PTPDC1, PTPMT1, PTPN1, PTPN11, PTPN12, PTPN13, PTPN14, PTPN18, PTPN2, PTPN20, PTPN21, PTPN22, PTPN23, PTPN3,
PTPN4, PTPN5, PTPN6, PTPN7, PTPN9, PTPRA, PTPRB, PTPRC, PTPRD, PTPRE, PTPRF, PTPRG, PTPRH, PTPRJ, PTPRK, PTPRM, PTPRN, PTPRN2, PTPRO, PTPRQ, PTPRR, PTPRS, PTPRU, PTPRZ1, PTRH1,
PTRH2, PTRHD1, PTS, PTTG1, PTTG1IP, PTX3, PUDP, PUF60, PUM1, PUM2, PUM3, PURA, PURB, PURG, PUS1, PUS10, PUS3, PUS7, PUS7L, PUSL1, PVALB, PVALEF, PVR, PVRIG, PWP1,
PWP2, PWWP2A, PWWP2B, PWWP3A, PWWP3B, PXDC1, PXDN, PXK, PXMP2, PXMP4, PXN, PXT1, PXYLP1, PYCARD, PYCR1, PYCR2, PYCR3, PYDC1, PYDC2, PYGB, PYGL, PYGO1, PYGO2, PYM1, PYROXD1,
PYROXD2, PYURF, PZP, QARS1, QDPR, QKI, QNG1, QPCT, QPCTL, QPRT, QRFPR, QRICH1, QRSL1, QSER1, QSOX1, QSOX2, QTGAL, QTMAN, QTRT1, QTRT2, R3HCC1, R3HCC1L, R3HDM1, R3HDM2, R3HDM4,
RAB10, RAB11A, RAB11B, RAB11FIP1, RAB11FIP2, RAB11FIP3, RAB11FIP4, RAB11FIP5, RAB12, RAB13, RAB14, RAB15, RAB17, RAB18, RAB1A, RAB1B, RAB20, RAB21, RAB22A, RAB23, RAB24, RAB26, RAB27A, RAB27B, RAB28,
RAB29, RAB2A, RAB2B, RAB30, RAB31, RAB32, RAB33B, RAB34, RAB35, RAB36, RAB37, RAB39A, RAB39B, RAB3A, RAB3B, RAB3C, RAB3D, RAB3GAP1, RAB3GAP2, RAB3IL1, RAB3IP, RAB40B, RAB40C, RAB42, RAB43,
RAB44, RAB4A, RAB4B, RAB5A, RAB5B, RAB5C, RAB5IF, RAB6A, RAB6B, RAB6D, RAB7A, RAB7B, RAB8A, RAB8B, RAB9A, RABAC1, RABEP1, RABEP2, RABEPK, RABGAP1, RABGAP1L, RABGEF1, RABGGTA, RABGGTB, RABL2A,
RABL2B, RABL3, RABL6, RAC1, RAC2, RAC3, RACGAP1, RACK1, RAD1, RAD17, RAD18, RAD21, RAD21L1, RAD23A, RAD23B, RAD50, RAD51, RAD51AP1, RAD51B, RAD51C, RAD51D, RAD52, RAD54B, RAD54L, RAD54L2,
RAD9A, RAD9B, RADIL, RADX, RAE1, RAET1E, RAET1G, RAET1L, RAF1, RAG1, RAG2, RAI1, RAI14, RAI2, RALA, RALB, RALBP1, RALGAPA1, RALGAPA2, RALGAPB, RALGDS, RALGPS1, RALGPS2, RALY, RALYL,
RAMAC, RAMP1, RAMP2, RAN, RANBP1, RANBP10, RANBP17, RANBP2, RANBP3, RANBP3L, RANBP6, RANBP9, RANGAP1, RANGRF, RAP1A, RAP1B, RAP1GAP, RAP1GAP2, RAP1GDS1, RAP2A, RAP2B, RAP2C, RAPGEF1, RAPGEF2, RAPGEF3,
RAPGEF4, RAPGEF5, RAPGEF6, RAPGEFL1, RAPH1, RARA, RARB, RARG, RARRES1, RARS1, RARS2, RASA1, RASA2, RASA3, RASA4, RASA4B, RASAL1, RASAL2, RASAL3, RASD1, RASD2, RASEF, RASGEF1A, RASGEF1B, RASGEF1C,
RASGRF1, RASGRF2, RASGRP1, RASGRP2, RASGRP3, RASGRP4, RASIP1, RASL10A, RASL10B, RASL11A, RASL11B, RASSF1, RASSF2, RASSF3, RASSF4, RASSF5, RASSF6, RASSF7, RASSF8, RASSF9, RAVER1, RAVER2, RAX, RB1, RB1CC1,
RBAK, RBAK-RBAKDN, RBBP4, RBBP5, RBBP6, RBBP7, RBBP8, RBBP9, RBCK1, RBFA, RBFOX2, RBFOX3, RBIS, RBKS, RBL1, RBL2, RBM10, RBM11, RBM12, RBM12B, RBM14, RBM15, RBM15B, RBM17, RBM18,
RBM19, RBM20, RBM22, RBM23, RBM24, RBM25, RBM26, RBM27, RBM28, RBM3, RBM33, RBM34, RBM38, RBM39, RBM4, RBM41, RBM42, RBM43, RBM44, RBM45, RBM47, RBM48, RBM4B, RBM5, RBM6,
RBM7, RBM8A, RBMS1, RBMS2, RBMS3, RBMX, RBMX2, RBMXL1, RBMXL2, RBP1, RBP2, RBP3, RBP4, RBP5, RBP7, RBPJ, RBPMS, RBPMS2, RBSN, RBX1, RC3H1, RC3H2, RCAN1, RCAN2, RCAN3,
RCBTB1, RCBTB2, RCC1, RCC1L, RCC2, RCCD1, RCE1, RCHY1, RCL1, RCN1, RCN2, RCN3, RCOR1, RCOR2, RCOR3, RCSD1, RDH10, RDH11, RDH12, RDH13, RDH14, RDH5, RDM1, RDX, RECK,
RECQL, RECQL4, RECQL5, REEP1, REEP2, REEP3, REEP4, REEP5, REEP6, REG1A, REG4, REL, RELA, RELB, RELCH, RELL1, RELL2, RELN, RELT, REN, REPIN1, REPS1, REPS2, RER1, RERE,
RERG, RERGL, RESF1, RESP18, REST, RET, RETREG1, RETREG2, RETREG3, RETSAT, REV1, REV3L, REX1BD, REXO1, REXO2, REXO4, REXO5, RFC1, RFC2, RFC3, RFC4, RFC5, RFESD, RFFL, RFK,
RFLNA, RFNG, RFPL2, RFT1, RFTN1, RFTN2, RFWD3, RFX1, RFX2, RFX3, RFX4, RFX5, RFX7, RFX8, RFXANK, RFXAP, RGCC, RGL1, RGL2, RGL3, RGL4, RGMA, RGMB, RGP1, RGPD8,
RGS1, RGS10, RGS12, RGS13, RGS14, RGS16, RGS17, RGS18, RGS19, RGS2, RGS20, RGS21, RGS22, RGS3, RGS4, RGS5, RGS6, RGS7, RGS9, RGS9BP, RHAG, RHBDD1, RHBDD2, RHBDD3, RHBDF1,
RHBDF2, RHBDL1, RHBDL2, RHBDL3, RHBG, RHCE, RHEB, RHEBL1, RHEX, RHNO1, RHOA, RHOB, RHOBTB1, RHOBTB2, RHOBTB3, RHOC, RHOD, RHOF, RHOG, RHOH, RHOJ, RHOQ, RHOT1, RHOT2, RHOU,
RHOV, RHPN1, RHPN2, RIBC1, RIBC2, RIC1, RIC3, RIC8A, RIC8B, RICTOR, RIDA, RIF1, RIGI, RIIAD1, RILP, RILPL1, RILPL2, RIMKLA, RIMKLB, RIMOC1, RIMS1, RIMS2, RIMS3, RIMS4, RIN1,
RIN2, RIN3, RING1, RINL, RINT1, RIOK1, RIOK2, RIOK3, RIOX1, RIOX2, RIPK1, RIPK2, RIPK4, RIPOR1, RIPOR2, RIPOR3, RIPPLY1, RIPPLY2, RIT1, RITA1, RLF, RLIG1, RLIM, RLN1, RMC1,
RMDN1, RMDN2, RMDN3, RMI1, RMI2, RMND1, RMND5A, RMND5B, RMP64, RNASE11, RNASE13, RNASE3, RNASE4, RNASEH1, RNASEH2A, RNASEH2B, RNASEH2C, RNASEK, RNASEK-C17orf49, RNASEL, RNASET2, RND1, RND2, RND3, RNF10,
RNF103, RNF11, RNF111, RNF113A, RNF114, RNF115, RNF121, RNF122, RNF123, RNF125, RNF126, RNF128, RNF13, RNF130, RNF135, RNF138, RNF139, RNF14, RNF141, RNF144A, RNF144B, RNF145, RNF146, RNF149, RNF150,
RNF152, RNF157, RNF166, RNF167, RNF168, RNF169, RNF170, RNF175, RNF181, RNF182, RNF183, RNF185, RNF187, RNF19A, RNF19B, RNF2, RNF20, RNF207, RNF208, RNF212, RNF212B, RNF213, RNF214, RNF215, RNF216,
RNF217, RNF220, RNF222, RNF223, RNF224, RNF227, RNF24, RNF25, RNF26, RNF31, RNF32, RNF34, RNF38, RNF39, RNF4, RNF40, RNF41, RNF43, RNF44, RNF5, RNF6, RNF7, RNF8, RNFT1, RNFT2,
RNGTT, RNH1, RNLS, RNMT, RNPC3, RNPEP, RNPEPL1, RNPS1, RO60, ROBO1, ROBO2, ROBO3, ROBO4, ROCK1, ROCK2, ROGDI, ROM1, ROMO1, ROPN1L, ROR1, ROR2, RORA, RORC, RP1, RP1L1,
RP2, RP9, RPA1, RPA2, RPA3, RPAIN, RPAP1, RPAP2, RPAP3, RPE, RPF1, RPF2, RPGR, RPGRIP1, RPGRIP1L, RPH3A, RPH3AL, RPIA, RPL10, RPL10A, RPL11, RPL12, RPL13, RPL13A, RPL14,
RPL15, RPL17, RPL17-C18orf32, RPL18, RPL18A, RPL19, RPL21, RPL22, RPL22L1, RPL23, RPL23A, RPL24, RPL26, RPL26L1, RPL27, RPL27A, RPL28, RPL29, RPL3, RPL30, RPL31, RPL32, RPL34, RPL35, RPL35A,
RPL36, RPL36A, RPL36A-HNRNPH2, RPL36AL, RPL37, RPL37A, RPL38, RPL39, RPL39L, RPL4, RPL41, RPL5, RPL6, RPL7, RPL7A, RPL7L1, RPL8, RPL9, RPLP0, RPLP1, RPLP2, RPN1, RPN2, RPP14, RPP21,
RPP25, RPP25L, RPP30, RPP38, RPP40, RPRD1A, RPRD1B, RPRD2, RPRM, RPRML, RPS10, RPS10-NUDT3, RPS11, RPS12, RPS13, RPS14, RPS15, RPS15A, RPS16, RPS17, RPS18, RPS19, RPS19BP1, RPS2, RPS20,
RPS21, RPS23, RPS24, RPS25, RPS26, RPS27, RPS27A, RPS27L, RPS28, RPS29, RPS3, RPS3A, RPS4X, RPS4Y1, RPS5, RPS6, RPS6KA1, RPS6KA2, RPS6KA3, RPS6KA4, RPS6KA5, RPS6KA6, RPS6KB1, RPS6KB2, RPS6KC1,
RPS6KL1, RPS7, RPS8, RPS9, RPSA, RPTOR, RPUSD1, RPUSD2, RPUSD3, RPUSD4, RRAD, RRAGA, RRAGB, RRAGC, RRAGD, RRAS, RRAS2, RRBP1, RREB1, RRM1, RRM2, RRM2B, RRN3, RRP1, RRP12,
RRP15, RRP1B, RRP36, RRP7A, RRP8, RRP9, RRS1, RSAD1, RSAD2, RSBN1, RSBN1L, RSF1, RSKR, RSL1D1, RSL24D1, RSPH1, RSPH14, RSPH3, RSPH4A, RSPH6A, RSPH9, RSPO1, RSPO2, RSPO3, RSPO4,
RSPRY1, RSRC1, RSRC2, RSRP1, RSU1, RTBDN, RTCA, RTCB, RTEL1, RTEL1-TNFRSF6B, RTF1, RTF2, RTKN, RTKN2, RTL10, RTL5, RTL6, RTL8A, RTL8C, RTL9, RTN1, RTN2, RTN3, RTN4, RTN4IP1,
RTN4R, RTN4RL1, RTN4RL2, RTP3, RTRAF, RTTN, RUBCN, RUBCNL, RUFY1, RUFY2, RUFY3, RUFY4, RUMY1, RUMY2, RUMY4, RUNDC1, RUNDC3A, RUNDC3B, RUNX1, RUNX1T1, RUNX2, RUNX3, RUSC1, RUSC2, RUSF1,
RUVBL1, RUVBL2, RWDD1, RWDD2A, RWDD2B, RWDD3, RWDD4, RXFP1, RXFP3, RXFP4, RXRA, RXRB, RXRG, RXYLT1, RYBP, RYK, RYR1, RYR2, RYR3, S100A1, S100A10, S100A11, S100A12, S100A13, S100A14,
S100A16, S100A2, S100A3, S100A4, S100A5, S100A6, S100A8, S100A9, S100B, S100P, S100PBP, S100Z, S1PR1, S1PR2, S1PR3, S1PR4, S1PR5, SAA1, SAA4, SAAL1, SAC3D1, SACK1A, SACK1B, SACK1D, SACK1E,
SACK1F, SACK1G, SACK1H, SACM1L, SAE1, SAFB, SAFB2, SAG, SAGE1, SALL1, SALL2, SALL4, SAMD10, SAMD11, SAMD12, SAMD13, SAMD14, SAMD15, SAMD3, SAMD4A, SAMD4B, SAMD5, SAMD7, SAMD8, SAMD9,
SAMD9L, SAMHD1, SAMM50, SAMSN1, SAMTOR, SANBR, SAP130, SAP18, SAP30, SAP30BP, SAP30L, SAPCD1, SAPCD2, SAR1A, SAR1B, SARAF, SARDH, SARM1, SARNP, SARS1, SARS2, SART1, SART3, SASH1, SASH3,
SASS6, SAT1, SAT2, SATB1, SATB2, SAV1, SAXO1, SAXO2, SAXO4, SAXO5, SAXO6, SAYSD1, SBDS, SBF1, SBF2, SBK1, SBK2, SBK3, SBNO1, SBNO2, SBSPON, SC5D, SCAF1, SCAF11, SCAF4,
SCAF8, SCAI, SCAMP1, SCAMP2, SCAMP3, SCAMP4, SCAMP5, SCAND1, SCAND3, SCAP, SCAPER, SCARA3, SCARA5, SCARB1, SCARB2, SCARF1, SCARF2, SCCPDH, SCD, SCD5, SCFD1, SCFD2, SCG2, SCG3, SCG5,
SCGB1C2, SCGB1D2, SCGB2A1, SCGN, SCHIP1, SCIN, SCLT1, SCLY, SCMH1, SCML1, SCML2, SCML4, SCN11A, SCN1A, SCN1B, SCN2A, SCN3A, SCN3B, SCN4A, SCN4B, SCN5A, SCN7A, SCN8A, SCN9A, SCNM1,
SCNN1A, SCNN1B, SCNN1D, SCNN1G, SCO1, SCO2, SCOC, SCP2, SCPEP1, SCRIB, SCRN1, SCRN2, SCRN3, SCRT1, SCTR, SCUBE1, SCUBE2, SCUBE3, SCX, SCYGR1, SCYL1, SCYL2, SCYL3, SDAD1, SDC1,
SDC2, SDC3, SDC4, SDCBP, SDCBP2, SDCCAG8, SDE2, SDF2, SDF2L1, SDF4, SDHA, SDHAF1, SDHAF2, SDHAF3, SDHAF4, SDHB, SDHC, SDHD, SDK1, SDK2, SDR16C5, SDR39U1, SDS, SDSL, SEC11A,
SEC11C, SEC13, SEC14L1, SEC14L2, SEC14L3, SEC14L4, SEC14L5, SEC16A, SEC16B, SEC22A, SEC22B, SEC22C, SEC23A, SEC23B, SEC23IP, SEC24A, SEC24B, SEC24C, SEC24D, SEC31A, SEC31B, SEC61A1, SEC61A2, SEC61B, SEC61G,
SEC62, SEC63, SECISBP2, SECISBP2L, SECTM1, SEH1L, SEL1L, SEL1L2, SEL1L3, SELENBP1, SELENOF, SELENOH, SELENOI, SELENOK, SELENOM, SELENON, SELENOO, SELENOP, SELENOS, SELENOT, SELENOV, SELENOW, SELL, SELPLG, SEM1,
SEMA3A, SEMA3B, SEMA3C, SEMA3D, SEMA3E, SEMA3F, SEMA4A, SEMA4B, SEMA4C, SEMA4D, SEMA4F, SEMA4G, SEMA5A, SEMA5B, SEMA6A, SEMA6B, SEMA6C, SEMA6D, SEMA7A, SENP1, SENP2, SENP3, SENP3-EIF4A1, SENP5, SENP6,
SENP7, SENP8, SEPHS1, SEPHS2, SEPSECS, SEPTIN1, SEPTIN10, SEPTIN11, SEPTIN2, SEPTIN3, SEPTIN4, SEPTIN5, SEPTIN6, SEPTIN7, SEPTIN8, SEPTIN9, SERAC1, SERBP1, SERF2, SERGEF, SERHL2, SERINC1, SERINC2, SERINC3, SERINC4,
SERINC5, SERP1, SERP2, SERPINA1, SERPINA11, SERPINA3, SERPINA5, SERPINA7, SERPINA9, SERPINB1, SERPINB10, SERPINB11, SERPINB2, SERPINB6, SERPINB7, SERPINB8, SERPINB9, SERPINE1, SERPINE2, SERPINF1, SERPINF2, SERPING1, SERPINH1, SERPINI1, SERTAD1,
SERTAD2, SERTAD3, SERTAD4, SERTM1, SESN1, SESN2, SESN3, SESTD1, SET, SETBP1, SETD1A, SETD1B, SETD2, SETD3, SETD4, SETD5, SETD6, SETD7, SETD9, SETDB1, SETDB2, SETMAR, SETX, SEZ6, SEZ6L,
SEZ6L2, SF1, SF3A1, SF3A2, SF3A3, SF3B1, SF3B2, SF3B3, SF3B4, SF3B5, SF3B6, SFI1, SFMBT1, SFMBT2, SFN, SFPQ, SFR1, SFRP4, SFSWAP, SFT2D1, SFT2D2, SFT2D3, SFTA2, SFTA3, SFTPA2,
SFTPC, SFTPD, SFXN1, SFXN2, SFXN3, SFXN4, SFXN5, SGCA, SGCB, SGCE, SGCZ, SGF29, SGIP1, SGK1, SGK2, SGK3, SGMS1, SGMS2, SGO1, SGO2, SGPL1, SGPP1, SGPP2, SGSH, SGSM1,
SGSM2, SGSM3, SGTA, SGTB, SH2B1, SH2B2, SH2B3, SH2D2A, SH2D3A, SH2D3C, SH2D4A, SH2D5, SH2D6, SH2D7, SH3BGR, SH3BGRL, SH3BGRL2, SH3BGRL3, SH3BP1, SH3BP2, SH3BP4, SH3BP5, SH3BP5L, SH3D19, SH3GL1,
SH3GL2, SH3GL3, SH3GLB1, SH3GLB2, SH3KBP1, SH3PXD2A, SH3PXD2B, SH3RF1, SH3RF2, SH3RF3, SH3TC1, SH3TC2, SH3YL1, SHANK1, SHANK2, SHANK3, SHARPIN, SHB, SHBG, SHC1, SHC2, SHC3, SHC4, SHCBP1, SHD,
SHF, SHFL, SHH, SHISA2, SHISA3, SHISA4, SHISA5, SHISA7, SHISA8, SHISA9, SHISAL1, SHISAL2B, SHKBP1, SHLD1, SHLD2, SHLD3, SHMT1, SHMT2, SHOC1, SHOC2, SHOX2, SHPK, SHPRH, SHQ1, SHROOM1,
SHROOM2, SHROOM3, SHTN1, SIAE, SIAH1, SIAH2, SIDT1, SIDT2, SIGIRR, SIGLEC12, SIGLEC15, SIGLEC6, SIGLEC9, SIGLECL1, SIGMAR1, SIK2, SIK3, SIKE1, SIL1, SIM1, SIM2, SIMC1, SIN3A, SIN3B, SINHCAF,
SIPA1, SIPA1L1, SIPA1L2, SIPA1L3, SIRAL1, SIRAL2, SIRPA, SIRPB2, SIRT1, SIRT2, SIRT3, SIRT4, SIRT5, SIRT6, SIRT7, SIVA1, SIX1, SIX2, SIX3, SIX4, SIX5, SIX6, SKA1, SKA2, SKA3,
SKAP1, SKAP2, SKI, SKIC2, SKIC3, SKIC8, SKIDA1, SKIL, SKOR1, SKP1, SKP2, SLA, SLA2, SLAIN1, SLAIN2, SLAMF1, SLAMF7, SLAMF8, SLAMF9, SLBP, SLC10A3, SLC10A4, SLC10A6, SLC10A7, SLC11A1,
SLC11A2, SLC12A1, SLC12A2, SLC12A3, SLC12A4, SLC12A5, SLC12A6, SLC12A7, SLC12A8, SLC12A9, SLC13A4, SLC13A5, SLC14A1, SLC14A2, SLC15A2, SLC15A3, SLC15A4, SLC16A1, SLC16A10, SLC16A12, SLC16A13, SLC16A14, SLC16A2, SLC16A3, SLC16A4,
SLC16A5, SLC16A6, SLC16A7, SLC16A9, SLC17A1, SLC17A2, SLC17A3, SLC17A5, SLC17A6, SLC17A7, SLC17A8, SLC17A9, SLC18A1, SLC18A3, SLC18B1, SLC19A1, SLC19A2, SLC19A3, SLC1A1, SLC1A2, SLC1A3, SLC1A4, SLC1A5, SLC1A6, SLC20A1,
SLC20A2, SLC22A11, SLC22A15, SLC22A16, SLC22A17, SLC22A2, SLC22A23, SLC22A24, SLC22A31, SLC22A4, SLC22A5, SLC22A7, SLC22A9, SLC23A1, SLC23A2, SLC24A1, SLC24A4, SLC25A1, SLC25A10, SLC25A11, SLC25A12, SLC25A13, SLC25A14, SLC25A15, SLC25A16,
SLC25A17, SLC25A18, SLC25A19, SLC25A20, SLC25A21, SLC25A22, SLC25A23, SLC25A24, SLC25A25, SLC25A26, SLC25A27, SLC25A28, SLC25A29, SLC25A3, SLC25A30, SLC25A32, SLC25A33, SLC25A34, SLC25A35, SLC25A36, SLC25A37, SLC25A38, SLC25A39, SLC25A4, SLC25A40,
SLC25A42, SLC25A43, SLC25A44, SLC25A45, SLC25A46, SLC25A48, SLC25A5, SLC25A51, SLC25A53, SLC25A6, SLC26A11, SLC26A2, SLC26A4, SLC26A6, SLC26A7, SLC26A8, SLC26A9, SLC27A1, SLC27A2, SLC27A3, SLC27A4, SLC27A5, SLC27A6, SLC28A1, SLC29A1,
SLC29A2, SLC29A3, SLC29A4, SLC2A1, SLC2A11, SLC2A12, SLC2A13, SLC2A14, SLC2A2, SLC2A3, SLC2A4, SLC2A4RG, SLC2A6, SLC2A8, SLC2A9, SLC30A1, SLC30A3, SLC30A4, SLC30A5, SLC30A6, SLC30A7, SLC30A9, SLC31A1, SLC31A2, SLC32A1,
SLC33A1, SLC33A2, SLC34A1, SLC35A1, SLC35A2, SLC35A3, SLC35A4, SLC35A5, SLC35B1, SLC35B2, SLC35B3, SLC35B4, SLC35C1, SLC35D1, SLC35D2, SLC35D3, SLC35D4, SLC35E1, SLC35E2A, SLC35E2B, SLC35E3, SLC35E4, SLC35F1, SLC35F2, SLC35F3,
SLC35F5, SLC35F6, SLC35G1, SLC35G2, SLC35H1, SLC36A1, SLC36A2, SLC36A3, SLC36A4, SLC37A1, SLC37A2, SLC37A3, SLC38A1, SLC38A10, SLC38A11, SLC38A12, SLC38A2, SLC38A3, SLC38A5, SLC38A6, SLC38A7, SLC38A9, SLC39A1, SLC39A10, SLC39A11,
SLC39A13, SLC39A14, SLC39A2, SLC39A3, SLC39A4, SLC39A5, SLC39A6, SLC39A7, SLC39A8, SLC39A9, SLC3A2, SLC40A1, SLC41A1, SLC41A2, SLC41A3, SLC43A1, SLC43A2, SLC43A3, SLC44A1, SLC44A2, SLC44A3, SLC44A4, SLC45A1, SLC45A2, SLC45A3,
SLC45A4, SLC46A1, SLC46A3, SLC47A1, SLC47A2, SLC48A1, SLC49A3, SLC49A4, SLC4A11, SLC4A1AP, SLC4A2, SLC4A3, SLC4A4, SLC4A5, SLC4A7, SLC4A8, SLC50A1, SLC51A, SLC51B, SLC52A2, SLC52A3, SLC5A1, SLC5A10, SLC5A11, SLC5A2,
SLC5A3, SLC5A5, SLC5A6, SLC5A9, SLC60A1, SLC60A2, SLC61A1, SLC66A1, SLC66A2, SLC66A3, SLC67A1, SLC67A1-AS, SLC67A2, SLC68A1, SLC6A11, SLC6A12, SLC6A13, SLC6A15, SLC6A16, SLC6A17, SLC6A20, SLC6A5, SLC6A6, SLC6A8, SLC6A9,
SLC71A1, SLC71A2, SLC71A3P, SLC75A1, SLC7A1, SLC7A11, SLC7A2, SLC7A5, SLC7A6, SLC7A6OS, SLC7A7, SLC7A8, SLC7A9, SLC8A1, SLC8A2, SLC8A3, SLC8B1, SLC9A1, SLC9A2, SLC9A3, SLC9A4, SLC9A5, SLC9A6, SLC9A7, SLC9A8,
SLC9A9, SLC9B1, SLC9B2, SLC9C2, SLC9D1, SLCO1A2, SLCO1B3, SLCO1C1, SLCO2A1, SLCO2B1, SLCO3A1, SLCO4A1, SLCO4C1, SLCO5A1, SLF1, SLF2, SLFN11, SLFN12, SLFN12L, SLFN13, SLFN14, SLFN5, SLIRP, SLIRP-OT1, SLIT2,
SLIT3, SLITRK3, SLITRK5, SLITRK6, SLK, SLMAP, SLPI, SLTM, SLU7, SLURP2, SLX4, SLX4IP, SLX9, SMAD1, SMAD2, SMAD3, SMAD4, SMAD5, SMAD6, SMAD7, SMAD9, SMAGP, SMAP1, SMAP2, SMARCA1,
SMARCA2, SMARCA4, SMARCA5, SMARCAD1, SMARCAL1, SMARCB1, SMARCC1, SMARCC2, SMARCD1, SMARCD2, SMARCD3, SMARCE1, SMC1A, SMC1B, SMC2, SMC3, SMC4, SMC5, SMC6, SMCHD1, SMCO2, SMCO4, SMCR8, SMDT1, SMG1,
SMG5, SMG6, SMG7, SMG8, SMG9, SMIM1, SMIM10, SMIM10L1, SMIM10L2A, SMIM10L2B, SMIM12, SMIM13, SMIM14, SMIM15, SMIM19, SMIM20, SMIM26, SMIM28, SMIM29, SMIM30, SMIM35, SMIM36, SMIM5, SMIM7, SMIM8,
SMKR1, SMN1, SMNDC1, SMO, SMOX, SMPD1, SMPD2, SMPD3, SMPD4, SMPDL3A, SMPDL3B, SMS, SMTN, SMTNL2, SMU1, SMUG1, SMURF1, SMURF2, SMYD2, SMYD3, SMYD4, SMYD5, SNAI1, SNAI2, SNAI3,
SNAP23, SNAP25, SNAP29, SNAP47, SNAP91, SNAPC1, SNAPC2, SNAPC3, SNAPC4, SNAPC5, SNAPIN, SNCA, SNCAIP, SNCB, SNCG, SND1, SNED1, SNF8, SNIP1, SNN, SNORC, SNPH, SNRK, SNRNP200, SNRNP25,
SNRNP27, SNRNP35, SNRNP40, SNRNP48, SNRNP70, SNRPA, SNRPA1, SNRPB, SNRPB2, SNRPC, SNRPD1, SNRPD2, SNRPD3, SNRPE, SNRPF, SNRPG, SNRPN, SNTA1, SNTB1, SNTB2, SNTG1, SNTG2, SNU13, SNUPN, SNURF,
SNW1, SNX1, SNX10, SNX11, SNX12, SNX13, SNX14, SNX15, SNX16, SNX17, SNX18, SNX19, SNX2, SNX21, SNX22, SNX24, SNX25, SNX27, SNX29, SNX3, SNX30, SNX32, SNX33, SNX4, SNX5,
SNX6, SNX7, SNX8, SNX9, SOAT1, SOBP, SOCS1, SOCS2, SOCS3, SOCS4, SOCS5, SOCS6, SOCS7, SOD1, SOD2, SOD3, SOHLH2, SON, SORBS1, SORBS2, SORBS3, SORCS1, SORCS2, SORD, SORL1,
SORT1, SOS1, SOS2, SOST, SOSTDC1, SOWAHA, SOWAHC, SOWAHD, SOX11, SOX12, SOX13, SOX15, SOX17, SOX18, SOX2, SOX21, SOX3, SOX4, SOX5, SOX6, SOX7, SOX8, SP1, SP100, SP110,
SP140, SP140L, SP2, SP3, SP4, SP5, SP6, SP7, SP8, SP9, SPA17, SPAAR, SPACA5, SPACA6, SPACA9, SPAG1, SPAG16, SPAG17, SPAG4, SPAG5, SPAG6, SPAG7, SPAG8, SPAG9, SPARC,
SPARCL1, SPART, SPAST, SPATA1, SPATA12, SPATA13, SPATA16, SPATA17, SPATA18, SPATA2, SPATA20, SPATA24, SPATA2L, SPATA31G1, SPATA32, SPATA33, SPATA4, SPATA6, SPATA6L, SPATA7, SPATC1, SPATC1L, SPATS2, SPATS2L, SPC24,
SPC25, SPCS1, SPCS2, SPCS3, SPDL1, SPDYA, SPECC1, SPECC1L, SPEF1, SPEF2, SPEG, SPEM3, SPEN, SPESP1, SPG11, SPG21, SPG7, SPHK1, SPHK2, SPIB, SPICE1, SPIDR, SPIN1, SPIN2B, SPIN3,
SPIN4, SPINDOC, SPINK13, SPINK2, SPINK5, SPINK9, SPINT2, SPIRE1, SPIRE2, SPMAP2, SPMAP2L, SPMIP10, SPMIP2, SPMIP4, SPMIP8, SPN, SPNS1, SPNS2, SPNS3, SPOCD1, SPOCK1, SPOCK2, SPOCK3, SPON2, SPOP,
SPOPL, SPOUT1, SPP1, SPPL2A, SPPL2B, SPPL3, SPR, SPRED1, SPRED2, SPRED3, SPRING, SPRR2A, SPRR3, SPRR4, SPRTN, SPRY1, SPRY2, SPRY4, SPRYD3, SPRYD4, SPRYD7, SPSB1, SPSB2, SPSB3, SPSB4,
SPTA1, SPTAN1, SPTB, SPTBN1, SPTBN2, SPTBN4, SPTBN5, SPTLC1, SPTLC2, SPTSSA, SPTSSB, SPTY2D1, SPX, SQLE, SQOR, SQSTM1, SRA1, SRARP, SRBD1, SRC, SRCAP, SRCIN1, SRD5A1, SRD5A3, SREBF1
